arterial tortuosity syndrome
Xenopus laevis, Alliance of Genome Resources disease annotations

A connective tissue disease that is characterized by elongation and generalized tortuosity of the major arteries including the aorta.

Identifier: DOID:0050645
Synonyms: arterial tortuosity; ATS; SLC2A10-RELATED CONDITION
Parent terms: is a syndrome; is a connective tissue disease; is a Vascular Malformations; is a Joint Instability; is a Genetic Skin Diseases
Evidence codes: IEA electronic annotation

Associated genes (3):
- efemp2.L (EGF containing fibulin extracellular matrix protein 2 L homeolog): implicated via orthology, IEA based on EFEMP2 (Hsa)
- slc2a10.L (solute carrier family 2 (facilitated glucose transporter), member 10 L homeolog): implicated via orthology, IEA based on SLC2A10 (Hsa)
- slc2a10.S (solute carrier family 2 (facilitated glucose transporter), member 10 S homeolog): implicated via orthology, IEA based on SLC2A10 (Hsa)
